Organism: Pseudomonas aeruginosa PAO1
Source: Gene Ontology annotations
Aspect: cellular component
Evidence codes: IEA electronic annotation

Genes annotated directly (1):
- flgG (flagellar basal body rod protein FlgG): located in, IEA

Further genes annotated to more specific terms (2):
- flgH (flagellar basal body L-ring protein)
- flgI (flagellar basal body P-ring protein)

GO term: bacterial-type flagellum basal body, distal rod
The portion of the central rod of the bacterial-type flagellar basal body that is distal to the cell membrane; spans most of the distance between the inner and outer membranes.
Identifier: GO:0009426
Synonyms: flagellar basal body, distal rod; flagellin-based flagellum basal body, distal rod
Parent terms: is a cellular anatomical structure; part of bacterial-type flagellum basal body, rod
Child terms with annotated genes: bacterial-type flagellum basal body, distal rod, L ring (1); bacterial-type flagellum basal body, distal rod, P ring (1)
